PEX11A
Homo sapiens, miEAA, miRTarBase mature

microRNAs (15):
- hsa-miR-141-3p
- hsa-miR-200a-3p
- hsa-miR-26b-5p
- hsa-miR-302c-5p
- hsa-miR-3116
- hsa-miR-3145-5p
- hsa-miR-4735-5p
- hsa-miR-4775
- hsa-miR-4794
- hsa-miR-508-5p
- hsa-miR-552-5p
- hsa-miR-590-3p
- hsa-miR-661
- hsa-miR-664a-5p
- hsa-miR-6872-3p
